microRNA set: PPP1R14B
Species: Homo sapiens
Database: miEAA, NPInter mature

microRNAs (1):
hsa-miR-615-3p
